peroxisome biogenesis disorder 4A
Saccharomyces cerevisiae S288C, Alliance of Genome Resources disease annotations

A Zellweger syndrome that has material basis in homozygous or compound heterozygous mutation in the PEX6 gene on chromosome 6p21.1.

Identifier: DOID:0080479
Synonyms: PBD4A; PEROXISOME BIOGENESIS DISORDER 4A (ZELLWEGER); peroxisome biogenesis disorder, complementation group 4
Parent terms: is a peroxisomal biogenesis disorder; is a Zellweger syndrome
Evidence codes: IEA electronic annotation

Associated genes (1):
- PEX6 (AAA family ATPase peroxin 6): implicated via orthology, IEA based on PEX6 (Hsa)
